# Paroxysmal ventricular fibrillation

Organism: Homo sapiens
Source: Enrichr library Rare Diseases AutoRIF Gene Lists
Set type: genes associated with a disease
Resource: https://amp.pharm.mssm.edu/geneshot/

Genes (25):
- ACR (acrosin)
- APCS (amyloid P component, serum)
- CACNA1C (calcium voltage-gated channel subunit alpha1 C)
- CACNA2D1 (calcium voltage-gated channel auxiliary subunit alpha2delta 1)
- CACNB2 (calcium voltage-gated channel auxiliary subunit beta 2)
- CAD (carbamoyl-phosphate synthetase 2, aspartate transcarbamylase, and dihydroorotase)
- COIL (coilin)
- DPP6 (dipeptidyl peptidase like 6)
- KCNH2 (potassium voltage-gated channel subfamily H member 2)
- KCNJ8 (potassium inwardly rectifying channel subfamily J member 8)
- KCNK17 (potassium two pore domain channel subfamily K member 17)
- KCNQ1 (potassium voltage-gated channel subfamily Q member 1)
- KY (kyphoscoliosis peptidase)
- MYPN (myopalladin)
- NAV1 (neuron navigator 1)
- RYR1 (ryanodine receptor 1)
- RYR2 (ryanodine receptor 2)
- RYR3 (ryanodine receptor 3)
- SCD (stearoyl-CoA desaturase)
- SCN3B (sodium voltage-gated channel beta subunit 3)
- SCN5A (sodium voltage-gated channel alpha subunit 5)
- SEMA3A (semaphorin 3A)
- TCAP (titin-cap)
- TNNT2 (troponin T2, cardiac type)
- TTN (titin)
